Curated Gene Ontology annotations of one organism
Evidence codes: ISS sequence or structural similarity

glycerol metabolic process (biological process, GO:0006071)
- glpK (Glycerol kinase): involved in, ISS

symbiont-induced defense-related programmed cell death (biological process, GO:0034050)
- speB (Streptopain): involved in, ISS

symbiont-mediated evasion of host immune response (biological process, GO:0042783)
- speB: involved in, ISS

symbiont-mediated suppression of host autophagy (biological process, GO:0140321)
- speB: involved in, ISS

cytoplasm (cellular component, GO:0005737)
- apbA (2-dehydropantoate 2-reductase): located in, ISS

extracellular region (cellular component, GO:0005576)
- speB: located in, ISS
- slo (Streptolysin O): located in, ISS

host cell cytoplasm (cellular component, GO:0030430)
- speB: located in, ISS

host cell cytosol (cellular component, GO:0044164)
- speB: is active in, ISS

host extracellular region (cellular component, GO:0043655)
- speB: located in, ISS; is active in, ISS

plasma membrane (cellular component, GO:0005886)
- oppF (Oligopeptide transport ATP-binding protein OppF): located in, ISS

2-amino-4-hydroxy-6-hydroxymethyldihydropteridine diphosphokinase activity (molecular function, GO:0003848)
- folK (2-amino-4-hydroxy-6-hydroxymethyldihydropteridine pyrophosphokinase): enables, ISS

2-dehydropantoate 2-reductase activity (molecular function, GO:0008677)
- apbA: enables, ISS

NAD binding (molecular function, GO:0051287)
- gap (Glyceraldehyde-3-phosphate dehydrogenase): enables, ISS
- hasB (UDP-glucose 6-dehydrogenase): enables, ISS

UDP-glucose 6-dehydrogenase activity (molecular function, GO:0003979)
- hasB: enables, ISS

cysteine-type endopeptidase activity (molecular function, GO:0004197)
- speB: enables, ISS

glyceraldehyde-3-phosphate dehydrogenase (NAD+) (phosphorylating) activity (molecular function, GO:0004365)
- gap: enables, ISS

glycerol kinase activity (molecular function, GO:0004370)
- glpK: enables, ISS

guanine phosphoribosyltransferase activity (molecular function, GO:0052657)
- hpt (Hypoxanthine-guanine phosphoribosyltransferase): enables, ISS

hypoxanthine phosphoribosyltransferase activity (molecular function, GO:0004422)
- hpt: enables, ISS

Organism: Streptococcus pyogenes SSI-1
